Organism: Homo sapiens
Source: ChEA3 tissue library, skin
Content: genes co-expressed with the factor in samples of this tissue

Co-expressed genes (300):
GAS1, NPTN, PCMTD1, NPY1R, PREPL, ARHGAP12, AXIN2, EBF1, PCDHB4, RAI2, CCDC152, YPEL2, CHPT1, ID4, MAP4K5, CLDN8, ARGLU1, MKRN1, RALA, CLIP4, MEOX2, ZBTB18, CH507-9B2.9, ZFPM2, CNTNAP3B,
TUSC1, SRGAP2C, TRA2A, SRRM1, KMT2E, HP1BP3, SRSF2, ZNF273, RERGL, CCL15-CCL14, RCOR3, RAB14, ZRANB2, SIAH1, CD1A, YTHDF2, GIPC2, PHYHIPL, MMD, REEP1, CDC37L1, PDCD4, CD1E, RP11-569G9.7, ANKRD46,
MEAF6, TFAP2C, RAB1A, HIPK1, PSMD5, OTUD1, TSPAN13, USP32P1, TMEM100, YTHDC1, C11orf71, SLC22A3, TAF1, RAB6A, CUL4A, USP6, CA13, LAPTM4A, POLR2M, KHDC4, BTC, LSM14A, EGLN1, NAP1L2, GPAT3,
MRFAP1L1, GABARAPL2, XK, SCCPDH, TRIT1, CTD-2287O16.1, ZC2HC1A, SH3BP2, TNFRSF13C, PPP1R2, CCL14, CLCN3, RP11-35D5.4, MYB, MAT2B, GJA1, UVSSA, COIL, CD9, OTUD7A, GOLPH3, LDLRAD3, GLCCI1, GATM, PANK1,
MTHFD2L, SMIM14, GCH1, PHF10, MAF, P2RY14, TSPAN8, MTMR11, ZNF677, SPRY1, PTGDR, CLEC2A, UBE4B, SMARCA2, ANGPTL5, UBE2E2, AADACL2, PCDHB10, TGFBR3, CLPX, ZFAND6, TMPRSS11GP, PTPRO, OARD1, PPP4R3A,
RETREG1, SASH1, CLINT1, SPAG16, MYLK4, ITM2A, FAM153A, RPL23, PEX11B, SLC22A5, PPP6C, CPEB2, UBP1, RTN1, OBI1, MDFIC, PRKAA1, PPP3CB, ENDOU, KIF21A, SAP30L, ALG13, LRIG2, KLRF2, ACADL,
NPIPB9, AC025335.1, ZBTB43, KCTD3, HAL, PLAGL1, ZNF224, RIOX2, YTHDC2, BCL11B, CNTD1, FBXW7, CTD-2290C23.1, MTATP6P26, IRF2BPL, CREBZF, TNFRSF19, VBP1, FAM153B, H3-3A, AC005251.3, ANKRD62P1, SH3D19, KL, CARD8,
KDM2B, TTC32, CHRFAM7A, NAB1, SS18L1, LVRN, HYCC2, AL928654.7, DYNC1LI2, ACBD3, GTF2IP1, NDUFA5, MTND5P26, MBTD1, ZNF550, RABL2A, PJA2, TAPT1, OR7E28P, ZNF548, YTHDF1, RNF149, INSYN2A, ZDHHC21, TRAPPC6B,
HECA, L3MBTL4, RWDD4, RALYL, NUDT4, NEBL, USP32P2, NFIB, THBS2, ANKRD42, MANSC1, NEIL2, RP11-203I16.7, MOB1B, AFTPH, GLTP, WIF1, RAB3D, STXBP3, BRWD3, RAB2B, SMNDC1, CPE, RUNDC3B, PPM1B,
SNIP1, MBNL2, P2RY1, MAMDC2, HEY2, RAB40B, PCDHB14, IKZF5, RASA2, CPEB3, CACNB2, PCDHB16, ITPRID2, FIBIN, ZC3H11A, ARHGEF35, AC002310.17, TANC1, HNRNPH1, ARNT, RPL41P2, TIFA, RP11-504P24.3, ETFBKMT, SLC15A1,
ARPIN, RP11-693N9.2, RAB28, ZFP14, TOB2, ANKRD13C, IRS2, BRD3OS, CLCN4, REST, RP11-15J10.8, PRRC1, FAM204A, NHLRC3, ZNF800, BPIFC, IL33, VPS36, PTGFR, LRRC1, SLC19A2, RP11-493E3.1, LEPR, N4BP2L1, CTD-2104P17.1,
CILK1, FBXO3, GCA, NHLH2, KLHDC2, LUC7L3, RP11-452N17.1, DLG5, APCDD1, FAM135A, SERTAD4, TSNAX, CLDN23, KRT77, HNRNPA0, FAM13C, NAALAD2, DCAF6, TET3, FOXQ1, RPRD1B, CTDSPL2, KIF13A, ZNF418, ETV3

Transcription factor: EBF3 (EBF transcription factor 3)
